# phloem sucrose loading

Organism: Arabidopsis thaliana
Source: Gene Ontology annotations
Aspect: biological process
Evidence codes: IMP mutant phenotype

The process of loading sucrose into the sieve tube or companion cell of the phloem for long distance transport from source to sink.

Genes annotated directly (2):
- HPT1 (homogentisate phytyltransferase 1): acts upstream of or within, IMP PMID:17012603
- VTE1 (tocopherol cyclase, chloroplast / vitamin E deficient 1 (VTE1) / sucrose export defective 1 (SXD1)): acts upstream of or within, IMP PMID:17012603

Identifier: GO:0009915
Parent terms: is a sucrose transport; is a phloem loading
